Gene list: Hypocholesterolemia
Species: Homo sapiens
Database: Enrichr library DisGeNET
Set type: genes associated with a disease
Resource: https://www.disgenet.org

Genes (54):
EEF1A2, HTR3A, BRAF, LDLR, PIK3CB, PIK3CA, MTTP, F3, DHCR7, ANGPTL3, AKT1, HSD3B7, CFAP97, NPC1L1, PTK2, CYBB, FLCN, HDL3, IL6, CCT5, ABCA1, CXCR4, SLC2A4, UCP3, CYBA,
TNF, PEX12, CXCL10, EFNB2, CXCL8, PMM2, CAV2, MSMO1, XBP1, PCSK9, BACE1, PIK3CG, PIK3CD, CDC42, SAR1B, ADAM10, HMGCR, APOB, FASN, NR1H4, CNBP, APP, EGF, ANXA6, APOA4,
AQP4, CD44, AGT, CAV1
